CAMTA1 (calmodulin binding transcription activator 1)
Homo sapiens, ChEA3 tissue library, colon

Content: genes co-expressed with the factor in samples of this tissue

Co-expressed genes (300):
ATP5PF, NDUFC2-KCTD14, COX6C, DYNLRB1, EMC4, PDCL3, GTF2E1, OTUB1, PEX14, SARNP, PBDC1, AL358852.1, EXOSC3, ATP6AP1, GARIN5A, POLR2I, IQSEC2, TSLIG1, POLR2K, PPP1R7, CTC-487M23.8, SRP14, ABCC11, RAB7A, CAAP1,
RP11-196G11.1, MRFAP1L1, MORN2, COA4, GSS, RAD51B, MFSD8, TRIP4, OST4, DMAC1, MPV17, TMEM69, TMSB4XP4, ORC3, RP11-1134I14.2, NDUFA7, RP11-77K12.1, CCDC159, RP4-613B23.5, FSAF1, PIN1, AIFM2, RP11-561C5.4, BFAR, SLC29A3,
C1orf210, TMEM187, ATP23, ATF1, BOLA3, TMEM143, MIX23, COMMD7, TPM3, ANAPC10, BBS1, DTNBP1, CCL15-CCL14, PSMD10, NDUFA3, PRSS3, STX5, METAP1, RP11-474G23.1, ABHD13, WASH3P, ADRM1, PMF1-BGLAP, RBX1, ARL6IP6,
TMEM230, ETFRF1, C14orf119, MRPL34, RIT1, RBIS, MCEE, RETREG3, ISCA1, ATAT1, ATP5IF1, MRPL43, CCNT2, JSRP1, ZNF226, RP11-20I23.3, TMEM258, RP11-244H3.4, SDAD1, MTG1, EIF2B1, PCTP, MANSC1, RP11-849H4.2, PIN4,
RNF5, DCAKD, ABHD14B, INTS4, SNAPC2, DAD1, SDHAF4, PEX16, ECD, SPA17, OSGIN1, C1orf52, OXNAD1, GALT, UBE2L3, CALML4, RP11-371E8.4, PIP4K2C, PIGF, COPE, FARS2, OGDH, ADGRF3, NDUFS5, NDUFB11,
CHMP6, MCTS1, ZNF232, AK8, HAUS7, NOL7, TTC33, STAM2, TMED5, SIRT7, DCAF6, NPHP3-ACAD11, TBC1D31, GTF3C5, RANBP3, BRME1, CWC22, TMLHE, PLPBP, RPS26, H4C5, ZFPL1, TMEM183A, ZNF576, ACOT8,
CDPF1, TENT2, C19orf53, LRRC24, CDADC1, C2orf76, DDX20, DR1, C10orf95, COPS5, FPGT, LSM6, FKBP2, AUP1, ZFP64, MED7, DNAJC19, NDUFA12, KXD1, MRPL36, CHCHD5, BLOC1S4, SH3BGRL3, RP5-874C20.8, C11orf98,
GOLGA7, ENY2, TTC17, NABP2, AC241585.1, DNAJC15, SSH3, MARCHF3, ZNF687, NDUFB4, BRK1, ATP5MF, ZNF691, SFT2D1, DNAJC17, NDUFB10, TTLL4, F8A3, GATB, DPY19L2P3, ZNF706, SPRTN, MAT2B, RP11-475E11.9, RPH3AL,
SFXN5, NUDT16L2P, LLPH, UBE2L5, RAB2A, PLPP6, GTF2A2, STX8, PRXL2B, SPCS1, ZCCHC10, RPP25L, RP11-26J3.4, RP11-80H5.5, SMIM15, PIK3R2, TCHP, NELFE, BTD, HIKESHI, MICOS10, RP11-446E24.4, MRPS11, ZNG1F, RSBN1L,
METTL14, OGFOD1, PPDPF, UFM1, OSGEPL1, AC011513.3, GDF9, RP11-977G19.10, PSMD4, SMIM19, RP1-34B20.21, GNG5, RPS27L, AC104532.2, CHCHD3, C1D, PIBF1, KDELR1, MRPL46, YIPF2, NDUFB6, SOX30, MTLN, TATDN1, SNX8,
MAGOH, UBALD1, YIPF5, ZNF606, MMEL1, ATP5MJ, MIF4GD, RNF25, FXYD5, ZNF767P, PRR15L, COA3, TMBIM4, PEDS1, TMEM134, CISD1, NUPR1, EWSR1, GMCL1, SLC35A4, KRT8, STK16, COG1, SYNJ2BP-COX16, C9orf152,
SOCS4, ANKMY1, C20orf96, TIMMDC1, NAA16, SQOR, CPSF4, CUX1, GTPBP8, TIMM8A, ABHD8, ZNRF2, REEP4, CKS1B, LONRF3, DHX16, ZNHIT6, ATOH1, BORCS8-MEF2B, HOXA3, SUPT3H, FLYWCH2, LYPLA2, METTL5, TMEM70
